Gene set: Control vs Diabetes UP genes table october nofdr.gene list hsapiens
Species: Homo sapiens
Database: Enrichr library Enrichr Users Contributed Lists 2020
Set type: gene lists contributed by users
Resource: https://maayanlab.cloud/Enrichr

Genes (249):
ACOT1, ACOT2, ACOT4, ADAM11, ADAM23, ADGRL4, ADH1A, ADH1B, ADH1C, ADM, AGMAT, AK1, ALDH1A3, ALOX15, ALX4, ANGPT4, ANGPTL4, APLN, ARHGAP28, ARHGEF40, ASCL3, ATP8B3, B4GALT2, BBS7, BGN,
BTBD3, C1QTNF3, C1R, C6, CADM1, CAMK2B, CAND2, CASKIN1, CCDC157, CCDC170, CCDC33, CCDC57, CCDC63, CCL24, CCNB1, CCNE1, CCR8, CD207, CD209, CD33, CD5L, CEL, CELSR2, CFAP53, CGNL1,
CHIA, CHPF, CHRM4, CLDN1, CLEC11A, CLEC4F, CLEC9A, COL5A1, CRIPTO, CRIPTO3, CRISPLD2, DIXDC1, DLK2, DMPK, DNAAF4, DNAH11, DNALI1, DSEL, EAF2, EDNRB, EFNB3, EPHA2, EPHB6, F7, FAM227A,
FAM229A, FBXO44, FFAR4, FGFR1, FKBP5, FSTL4, GABRR2, GLI1, GLIS3, GNAT1, GNG7, GPAT2, GPNMB, GPR150, GPR22, GPR27, GPR62, GSTM2, HAL, HCN3, HGD, HIC1, HSD17B1, HTRA3, IER5L,
IL17RC, IL1A, IL22RA2, ILDR1, KCNH3, KCNH6, KLHDC8B, KLHL17, LHX1, LIX1L, LMNTD2, LRP8, LRRC34, MAP3K19, MAPT, MERTK, MFSD6L, MINDY4, MPV17L, MSLNL, MUC5B, MYBPHL, MYOZ1, MYPN, NAT1,
NAT2, NDNF, NECTIN2, NINL, NME5, NPL, NRBP2, NREP, NT5DC2, OPN1SW, PARD6B, PCDH7, PCOLCE2, PDK4, PERM1, PIF1, PIH1D2, PLCH2, PLCL1, PLEKHA5, PLEKHG4, PLXNA1, PMP22, POMGNT2, PPARGC1A,
PPP1R9A, PRDM5, PRKAA2, PROCR, PRRG4, PRSS1, PRSS2, PRSS3, PRSS3P2, PRSS57, PTGER3, PTGIS, RAB39B, RAC3, RHPN2, RHPN2P1, RIMS3, RNF225, RNF43, RPH3A, SEC16B, SEL1L3, SEMA4C, SERPIND1, SHC4,
SIGLEC1, SIGLEC24P, SIGLEC6, SIGLECL1, SLC16A1, SLC1A2, SLC24A1, SLC27A1, SLC37A2, SLC41A2, SLC45A3, SLFNL1, SPATS2, SPNS2, STRIP2, STX1A, SYN3, SYT2, SYT3, TAS2R60, TBC1D4, TEX11, TINAGL1, TLN2, TMC1,
TMEM107, TMEM218, TMEM229A, TMPRSS9, TRAIP, TRIM2, TRIM43, TRIM43B, TRIM49, TRIM49B, TRIM49C, TRIM49D1, TRIM49D2, TRIM51, TRIM51G, TRIM6, TRIM64, TRIM64B, TRIM64C, TRIM69, TRIM77, TSNAXIP1, TTLL7, TXLNB, UBE2E2,
UCK2, UGT2B10, UGT2B11, UGT2B15, UGT2B17, UGT2B28, UGT2B4, UGT2B7, VCAM1, VSIG4, VWA5B2, WDR54, WDR86, WEE1, WTIP, XKR6, ZBTB47, ZFP2, ZMYND10, ZNF248, ZNF267, ZNF449, ZNF618, ZNF764
